Organism: Homo sapiens
Source: ChEA3 tissue library, lymphatic
Content: genes co-expressed with the factor in samples of this tissue

Co-expressed genes (300):
SETP2, RPL21P67, RANP6, RPS3AP22, RP11-324J13.1, CTD-2122P11.1, AC009414.1, GAPDHP29, RPL35P1, BZW1P1, RPL21P126, HSPD1P8, RP11-613H2.2, RPS27AP1, RP11-248J23.5, CTD-2090I13.3, RP11-267J23.1, RP11-536P16.5, RPL23AP16, UBE2NL, RPS20P14, RPL3P13, RPSAP31, RPL12P1, RPL21P4,
RP11-759L5.2, MICOS10-NBL1, RPS18P6, RP11-244J10.1, RP11-529J17.3, RPL7P13, RPL10P5, RP11-16F15.2, AC093142.2, AC002310.17, CTSLP1, RPL13P2, RPL17P26, RPL34P31, RPL7AP7, RPS4XP11, RPL21P131, RP4-775C13.1, CD93, RPL12P12, AC009961.2, RP11-478H16.1, TNPO1P2, RPL21P11, RPL12P13,
ADGRF5P2, THAP12P2, RPL29P33, RPL21P111, AC016712.2, RPS27AP3, RP11-314A20.1, CTD-2186M15.1, TRIM16L, RP11-941H19.1, TCP1P1, RP11-30K9.1, HTR1D, CTC-235G5.2, RPL21P132, RP11-795H16.2, RP11-48B14.1, RP11-93L14.1, NUCKS1P1, HSPD1P1, RPL23AP75, RP11-458F8.3, RPL10AP2, RP11-138H8.4, RP11-359H3.1,
NPM1P52, ARL6IP1P1, CCL23, ABCB10P1, PABPC3, RP11-6K23.1, MMACHC, RP3-417G15.1, CTSL3P, RPS23P2, RPL30P14, HMGB1P26, RPL36A-HNRNPH2, C19orf81, DBP, RP11-451M19.2, ATP5F1AP2, NICOL1, RP11-432F4.2, AC092569.2, RP11-471B18.1, RP11-302B13.1, RP11-337C18.4, RPS4XP20, RPSAP28,
RP11-343B5.1, RP11-864N7.2, H2AC25, RP11-367G18.2, RPL10P1, TUBB2A, RPS8P6, RPL35AP33, RP1-146I3.1, RPS3AP49, ACTBL2, GAPDHP63, RP4-570O12.2, RPL4P4, AP000619.6, BOLA2, RP11-229A12.2, RP11-389O22.4, RP3-510O8.3, RPL21P134, RP3-406A7.3, TMEM160, RPS23P7, HNRNPKP3, COX5BP1,
RP11-543E8.2, RP11-15E1.6, RPL23AP61, RP11-329A14.2, PIN4P1, CTC-260F20.3, RP5-1106E3.1, RPL12P17, RP5-836E8.1, HECW2, HMGB3P31, AC073621.2, KCTD8, SEPTIN7P8, H3-5, UBE2D3P1, CTC-661I16.2, RP11-430C1.2, RPL21P112, HMGB3P11, EIF5P1, RPL4P3, PA2G4P2, RP4-803A2.1, AC114755.4,
RP11-490K7.1, WBP11P1, INKA1, RPL32P26, RPLP1P11, RP11-690D19.1, ABCB10P4, RPSAP46, RPL39L, RP3-476K8.4, RP11-1072N2.2, SEPTIN7P7, NAP1L4P3, RP11-829H16.2, RPL13P, HSP90AB6P, RP11-8J23.1, HOXD13, LAMB4, NPM1P48, RP11-578F21.10, RP11-758G22.1, YBX1P10, RPL5P8, RP1-40G4P.1,
CIMIP2A, AF131215.1, RPS15AP25, RP11-253E3.1, RPS18P12, RP11-296A18.5, AC090602.2, RP11-591L14.1, AC092155.1, SYNC, RP11-481K9.4, RP11-166J22.1, GS1-309P15.4, BTBD10P1, EIF4A1P6, CCT5P2, HNRNPA1P46, HMGN2P40, RP11-92C4.4, RP11-52I18.1, UBBP4, RP11-164H5.1, RPL15P2, RP11-691N7.6, CTC-431G16.3,
PHB1P18, RP11-512F24.1, RP11-697N18.1, ADCY9, RPL31P11, KB-1205A7.1, AC109815.2, MAPK9, RP3-455J7.3, RPS17P2, RP11-221H10.2, RPL17P22, CKS1BP5, SNRPGP8, RPL17P1, RPL13AP3, RP11-444B24.2, RPS8P3, RP11-672L10.5, RPL21P116, FCF1P6, RP11-344H11.5, RP11-203F10.6, FSCN3, RP4-654C18.1,
RP13-235E23.1, DCHS2, RP11-820K3.2, RP11-471G13.2, RP11-123M21.2, AC104076.2, C2orf80, PTMAP2, RP11-568J23.1, CTC-559E9.2, RP11-215P8.1, RPL21P42, S1PR3, RP11-229M1.2, HMGB1P13, RP11-666O2.5, EHD4, RPS19P1, AC104651.2, CTD-2550O8.5, AC009518.2, CTD-2061E19.1, PTMAP3, NPM1P43, RPL31P35,
RPL21P6, RP11-718B12.1, RP11-347C18.1, NPM1P8, RP11-832N8.1, RP3-339A18.3, AKAP12, RPS23P4, DYNLL1P3, RPL12P33, BTF3P7, MYL6P2, RP1-144F13.4, RPL31P49, PPP1R14B, NACA4P, RANP5, TNPO1, CHCHD3P1, RPL10L, RP11-745A24.2, CTC-458A3.1, TRIM60, API5P1, AC006539.2,
RP11-307I14.2, RPL21P13, RP11-388B24.4, KRTAP4-11, CD109, SNRPCP15, RP1-182O16.1, RP11-439A17.5, DYNLL1P7, EIF3LP3, RPL13AP23, RP11-77P16.1, NR5A2, FJX1, EIF4EP5, RP11-30P6.1, RP3-406A7.1, RPL7P44, KIN, STRIP2, RPS4XP21, RPS4XP19, RPL31P59, UCHL1, ZNF90

Transcription factor: GSX2 (GS homeobox 2)
